GO term: cellular response to antibiotic
Species: Escherichia coli K-12
Database: Gene Ontology annotations
Description: Any process that results in a change in state or activity of a cell (in terms of movement, secretion, enzyme production, gene expression, etc.) as a result of an antibiotic stimulus. An antibiotic is a chemical substance produced by a microorganism which has the capacity to inhibit the growth of or to kill other microorganisms.
Identifier: GO:0071236
Parent terms: is a response to antibiotic; is a cellular response to chemical stimulus
Child terms with annotated genes: cellular response to bacteriocin (2)
Aspect: biological process
Evidence codes: EXP inferred from experiment; IBA biological aspect of ancestor; IEA electronic annotation; IMP mutant phenotype

Genes annotated directly (9):
- amiA (N-acetylmuramoyl-L-alanine amidase A): acts upstream of or within, EXP PMID:19995973
- dsbA (thiol:disulfide oxidoreductase DsbA): acts upstream of or within, IMP PMID:7628442 | involved in, IBA
- ftsK (cell division DNA translocase FtsK): acts upstream of or within, IMP PMID:9723913 | involved in, IEA
- marR (DNA-binding transcriptional repressor MarR): acts upstream of or within, IMP PMID:8383113
- metG (methionine--tRNA ligase): acts upstream of or within, IMP PMID:22802628
- mltC (membrane-bound lytic murein transglycosylase C): acts upstream of or within, EXP PMID:15793119
- phoU (negative regulator of the pho regulon): involved in, IMP PMID:17420206
- pth (peptidyl-tRNA hydrolase): acts upstream of or within, IMP PMID:31964772
- yqgE (DUF179 domain-containing protein YqgE): acts upstream of or within, IMP PMID:39506104

Further genes annotated to more specific terms (2):
tolA, tolB
